GO term: sn-glycerol 3-phosphatase activity
Species: Sus scrofa
Database: Gene Ontology annotations
Description: Catalysis of the reaction: H2O + sn-glycerol 3-phosphate = glycerol + phosphate.
Identifier: GO:0043136
Parent terms: is a phosphatase activity
Aspect: molecular function
Evidence codes: IBA biological aspect of ancestor; IEA electronic annotation

Genes annotated directly (1):
- PGP (phosphoglycolate phosphatase): enables, IBA; IEA
